# S-adenosylmethionine biosynthetic process

Organism: Macaca mulatta
Source: Gene Ontology annotations
Aspect: biological process
Evidence codes: IBA biological aspect of ancestor; IEA electronic annotation

The chemical reactions and pathways resulting in the formation of S-adenosylmethionine, S-(5'-adenosyl)-L-methionine, an important intermediate in one-carbon metabolism.

Genes annotated directly (3):
- MAT1A (methionine adenosyltransferase 1A): involved in, IEA; IBA
- MAT2A (methionine adenosyltransferase 2A): involved in, IEA
- MAT2B (methionine adenosyltransferase 2B): involved in, IEA

Identifier: GO:0006556
Synonyms: S-adenosyl methionine biosynthesis; S-adenosyl methionine biosynthetic process; S-adenosylmethionine anabolism; S-adenosylmethionine biosynthesis; S-adenosylmethionine formation; S-adenosylmethionine synthesis
Parent terms: is a sulfur compound biosynthetic process; is a S-adenosylmethionine metabolic process
